# lower jaw tooth

Organism: Mus musculus
Source: Alliance of Genome Resources curated wild-type expression
Aspect: anatomical structure
Further genes annotated only to more specific terms: 1161

Genes expressed here (56):
- Acox1 (acyl-Coenzyme A oxidase 1, palmitoyl): (TS23, RT-PCR) PMID:17374359
- Actb (actin, beta): (TS23, RT-PCR) PMID:17374359
- Ambn (ameloblastin): (TS21, RT-PCR) PMID:17374359; (TS23, RT-PCR) PMID:17374359; 1 more
- Amelx (amelogenin, X-linked): (TS23, RT-PCR) PMID:17374359; (TS21, RT-PCR) PMID:17374359; 1 more
- Aplp1 (amyloid beta precursor like protein 1): (TS23, RT-PCR) PMID:17374359
- Arpc3 (actin related protein 2/3 complex, subunit 3): (TS23, RT-PCR) PMID:17374359
- Atp6v1b1 (ATPase, H+ transporting, lysosomal V1 subunit B1): (TS23, RNA in situ) PMID:21267068
- Brd7 (bromodomain containing 7): (TS21, RT-PCR) PMID:17374359; (TS26, RT-PCR) PMID:17374359; 1 more
- Clu (clusterin): (TS21, RT-PCR) PMID:17374359; (TS26, RT-PCR) PMID:17374359; 1 more
- Ctnnb1 (catenin beta 1): (TS23, RT-PCR) PMID:17374359
- Dspp (dentin sialophosphoprotein): (TS26, western) PMID:26136503
- Dusp6 (dual specificity phosphatase 6): (TS21, RNA in situ) PMID:11960712; (TS23, RNA in situ) PMID:21267068
- Efnb1 (ephrin B1): (TS22, RNA in situ) PMID:7649373
- Eif3i (eukaryotic translation initiation factor 3, subunit I): (TS21, immunohistochemistry) PMID:22260994
- Fgf3 (fibroblast growth factor 3): (TS22, RNA in situ) PMID:28694256
- Fgf4 (fibroblast growth factor 4): (TS22, RNA in situ) PMID:28694256; (TS22, RNA in situ) PMID:1618140
- Fgf9 (fibroblast growth factor 9): (TS22, RNA in situ) PMID:16123981
- Fzd6 (frizzled class receptor 6): (TS23, RT-PCR) PMID:17374359
- Galnt2 (polypeptide N-acetylgalactosaminyltransferase 2): (TS22, RNA in situ) PMID:11159923
- Gdf11 (growth differentiation factor 11): (TS23, RNA in situ) PMID:10072786
- Gja1 (gap junction protein, alpha 1): (TS21, immunohistochemistry) PMID:1315676
- Gli1 (GLI-Kruppel family member GLI1): (TS22, RNA in situ) PMID:28694256
- Gna11 (guanine nucleotide binding protein, alpha 11): (TS23, RT-PCR) PMID:17374359
- Gtf2h5 (general transcription factor IIH, polypeptide 5): (TS23, RNA in situ) PMID:21267068
- Hmga2 (high mobility group AT-hook 2): (TS22, RNA in situ) PMID:9824208
- Hs6st1 (heparan sulfate 6-O-sulfotransferase 1): (TS22, RNA in situ) PMID:15499561
- Ibsp (integrin binding sialoprotein): (TS23, RT-PCR) PMID:17374359; (TS21, RT-PCR) PMID:17374359; 1 more
- Itpr3 (inositol 1,4,5-triphosphate receptor 3): (TS23, RT-PCR) PMID:17374359
- Lef1 (lymphoid enhancer binding factor 1): (TS21, RNA in situ) PMID:18572160
- Mastl (microtubule associated serine/threonine kinase-like): (TS23, RNA in situ) PMID:21267068
- Me2 (malic enzyme 2, NAD(+)-dependent, mitochondrial): (TS23, RNA in situ) PMID:21267068
- Nkx2-3 (NK2 homeobox 3): (TS22, RNA in situ) PMID:9142493
- Nutf2 (nuclear transport factor 2): (TS23, RNA in situ) PMID:21267068
- Pdlim7 (PDZ and LIM domain 7): (TS27, immunohistochemistry) PMID:20706776
- Pfn2 (profilin 2): (TS23, RT-PCR) PMID:17374359
- Pgk1 (phosphoglycerate kinase 1): (TS23, RNA in situ) PMID:21267068
- Phex (phosphate regulating endopeptidase homolog, X-linked): (TS23, RNA in situ) PMID:21267068
- Postn (periostin, osteoblast specific factor): (TS28, immunohistochemistry) PMID:15386274
- Ppif (peptidylprolyl isomerase F (cyclophilin F)): (TS23, RT-PCR) PMID:17374359
- Prnp (prion protein): (TS24, RNA in situ) PMID:1353438; (TS21, RNA in situ) PMID:1353438
- Ptch1 (patched 1): (TS21, RNA in situ) PMID:9655803
- Pten (phosphatase and tensin homolog): (TS25, RNA in situ) PMID:10381580
- Rbp2 (retinol binding protein 2, cellular): (TS23, RT-PCR) PMID:17374359; (TS26, RT-PCR) PMID:17374359; 1 more
- Rpl27 (ribosomal protein L27): (TS23, RT-PCR) PMID:17374359
- Scube3 (signal peptide, CUB domain, EGF-like 3): (TS22, knock-in reporter) PMID:20957652
- Serpinh1 (serine (or cysteine) peptidase inhibitor, clade H, member 1): (TS26, RNA in situ) PMID:9853961
- Shh (sonic hedgehog signaling molecule): (TS22, RNA in situ) PMID:28694256; (TS23, RT-PCR) PMID:17374359
- Slc25a5 (solute carrier family 25 (mitochondrial carrier, adenine nucleotide translocator), member 5): (TS23, RT-PCR) PMID:17374359
- Sostdc1 (sclerostin domain containing 1): (TS24, RNA in situ) PMID:16179481
- Stk11 (serine/threonine kinase 11): (TS25, RNA in situ) PMID:10381580
- Tlx1 (T cell leukemia, homeobox 1): (TS21, RNA in situ) PMID:7908826; (TS24, RNA in situ) PMID:7908826
- Traf1 (TNF receptor-associated factor 1): (TS21, RNA in situ) PMID:12711536
- Traf2 (TNF receptor-associated factor 2): (TS21, RNA in situ) PMID:12711536
- Traf6 (TNF receptor-associated factor 6): (TS21, RNA in situ) PMID:12711536
- Vegfd (vascular endothelial growth factor D): (TS25, RNA in situ) PMID:9622638
- Wif1 (Wnt inhibitory factor 1): (TS23, RT-PCR) PMID:17374359

Identifier: EMAPA:17917
Parent terms: is a tooth; part of lower jaw
Child terms with annotated genes: lower jaw incisor (886); lower jaw molar (947); lower jaw tooth epithelium (230); lower jaw tooth mesenchyme (200)
